# danazol

Organism: Homo sapiens
Source: DSigDB
Evidence: approved drug, ChEMBL activity

Targets (5):
- CYP1A2 (cytochrome P450 family 1 subfamily A member 2)
- CYP2C9 (cytochrome P450 family 2 subfamily C member 9)
- CYP2D6 (cytochrome P450 family 2 subfamily D member 6 (gene/pseudogene))
- CYP3A4 (cytochrome P450 family 3 subfamily A member 4)
- ESR1 (estrogen receptor 1): Potency 3162.3 nM
